dolichyl-phosphate beta-glucosyltransferase activity
Rattus norvegicus, Gene Ontology annotations

Catalysis of the reaction: UDP-glucose + dolichyl phosphate = UDP + dolichyl beta-D-glucosyl phosphate.

Identifier: GO:0004581
Parent terms: is a UDP-glucosyltransferase activity
Aspect: molecular function
Evidence codes: IEA electronic annotation; ISO sequence orthology

Genes annotated directly (1):
- Alg5 (ALG5, dolichyl-phosphate beta-glucosyltransferase): enables, IEA; ISO
